# Colitis MP:0002816

Organism: Mus musculus
Source: Enrichr library MGI Mammalian Phenotype Level 4 2024
Set type: genes associated with a phenotype
Resource: http://www.informatics.jax.org/

Genes (31):
- Smad3 (SMAD family member 3)
- Tslp (thymic stromal lymphopoietin)
- Pip (prolactin induced protein)
- Il10rb (interleukin 10 receptor, beta)
- Tnf (tumor necrosis factor)
- Il10 (interleukin 10)
- Abcb1b (ATP-binding cassette, sub-family B member 1B)
- Was (Wiskott-Aldrich syndrome)
- Foxp3 (forkhead box P3)
- Rorc (RAR-related orphan receptor gamma)
- Ltbp4 (latent transforming growth factor beta binding protein 4)
- Itgb7 (integrin beta 7)
- Rigi (RNA sensor RIG-I)
- Fam3d (FAM3 metabolism regulating signaling molecule D)
- Muc2 (mucin 2)
- Ahr (aryl-hydrocarbon receptor)
- Ltb (lymphotoxin B)
- Nfil3 (nuclear factor, interleukin 3, regulated)
- Il2ra (interleukin 2 receptor, alpha chain)
- Sirt6 (sirtuin 6)
- Crlf2 (cytokine receptor-like factor 2)
- Il2 (interleukin 2)
- Runx3 (runt related transcription factor 3)
- Esr2 (estrogen receptor 2 (beta))
- Gnai2 (G protein subunit alpha i2)
- Agr2 (anterior gradient 2)
- Plg (plasminogen)
- Rag2 (recombination activating gene 2)
- Il22 (interleukin 22)
- Prkdc (protein kinase, DNA activated, catalytic polypeptide)
- Cebpe (CCAAT/enhancer binding protein epsilon)
